Gene list: KYSE70
Species: Homo sapiens
Database: Harmonizome dataset CCLE Cell Line Gene Mutation Profiles
Description: disease: carcinoma, squamous cell (Cell Line Ontology, CLO_0007137)
Set type: cell line
Association: gene-cell line associations by mutation of gene in cell line
Measurement: gene mutation by hybrid capture sequencing

Genes (103):
AAK1 ACOXL ACVR2A ADAM28 ADGRG4 AKAP12 ALPK1 ALPK2 ARAF ARHGEF12 ARID1A ATP10A ATP13A5 AURKC BCL2L1 CACNB2 CDKN1B CEP43 CHD1 CIT CLTCL1 CNTN5 CNTN6 COL1A1 COQ8A
CREB3L2 CTBP2 CTNNA2 CXCL12 DGKB DST EGFR EPHA4 EPHA7 ERCC6 FGFR3 FH FLI1 GRIA3 HDAC3 HIF1A HNF1A HSPA1A ILK ITPR2 KALRN KIT KSR2 LAMA1 LRP1
MAML3 MAP2K1 MAP2K6 MAP3K1 MAP3K14 MCM4 MYO3A MYO3B NCAM1 NCOA3 NFIA NOTCH4 NPM1 NPR1 NPRL2 NR1H2 OBSCN PAX3 PCM1 PHKG2 PIK3C3 PIK3CA PIK3R2 PIP4K2A PRKD3
PRKDC RBL1 RECQL4 RELA RGL3 RHEB RICTOR RPGRIP1 RPS6KL1 RSKR RXRA SORL1 SPEG STK31 STYK1 TEC TFDP1 TGFB2 TLK1 TNK2 TP53 TP63 TRIM33 TTN UNC79
VEGFC VPS13B WNK2
